Transcription factor: ZNF81 (zinc finger protein 81)
Species: Homo sapiens
Database: ChEA3 tissue library, lymphatic
Content: genes co-expressed with the factor in samples of this tissue

Co-expressed genes (300):
CD200R1, RAPGEF6, LEKR1, ELAPOR1, OR7M1P, IPCEF1, IL23R, ATAD2B, RTKN2, RARG, ARHGAP15, VWA5A, GIT2, SPINK2, AL078584.1, EEF1DP3, TMEM229B, SENP7, TRDC, TSPYL4, HACD4, LATS1, IFNL1, RP11-217O12.1, MTMR8,
AC000367.1, PIGM, RP11-863K10.4, KLRF2, LIN52, RP3-497J21.1, TRIM13, CD47, XCL2, ACSBG1, TIAM1, ZFP36L1, RP11-705C15.2, RAB11FIP1, PTGDR, RP11-813P10.1, TMEM106B, CEP83, GREM1, C16orf54, ENPP1, BTBD9, TTLL10, AC092566.1, TEC,
KLF12, MSX2P1, WDFY2, ST8SIA1, TNFSF11, TADA1, B3GNT7, LYPD4, SCYL3, RP11-694O4.1, SLC60A2P1, USP8, MARCHF6, SENP5, CD300LF, HIF3A, HMGN1P14, PLEKHN1, TRGC1, C11orf65, LIF, RP11-24B13.2, MLLT3, MTCYBP3, GALC,
LDHAL6CP, RHOXF2B, IFITM1, MAML2, SUMO4, APOBEC3D, XCL1, TRGV9, INPP4B, RP11-154D6.2, ZNG1E, NCALD, WBP1LP1, IL27RA, HELZ, AC006509.7, KCNJ2, CALHM2, AL513412.1, VRK3, TTPAL, TBC1D31, KLHL28, EMBP1, FAM120B,
RPS6KA6, TSPAN32, MYOG, OR3A1, TNFSF13B, PRRG3, STK26, LTA4H, COL4A4, MIXL1, GBP1P1, ASTE1, IL4I1, AC092881.1, SPATA4, MAST4, NEK8, KRT18P31, CD200R1L, ATF7IP2, BROX, IFITM2, NOG, ZBTB16, KIT,
EXOC8, WIPF3, AC107982.4, MARVELD2, NEUROD2, BTBD7P1, IL17RE, GTF2IP13, RP5-1009N12.1, SLC25A48, SLC25A40, YIPF4, KRT86, DCUN1D1, HS3ST1, MTND5P2, LDAH, SHPRH, ZNF302, NTNG1, FAM169A, BCAS1, AQR, ZNF573, SCML4,
ZNF688, LRTM1, TES, LCMT2, MAFF, CTD-2583A14.9, SHOX, RAB37, PCDH9, NABP1, RGS16, CBLB, CACNA1A, KCNJ15, CCDC170, RASGEF1B, PRH1, ZNF121, SPN, AC104978.1, EEF1A1P3, LIPH, UBE3B, MTND6P18, RP11-556O9.4,
LST1, TAPBP, AC010412.1, AC022405.1, FUT7, SH2D1B, GAB1, IL1R1, RABGAP1L, STAC, BIN2, FARS2, PLEKHA3, TXK, IL2RG, SF3A3P2, AK3P5, VLDLR, CASS4, CFAP251, RNF168, RPL7AP60, CSTF1, BAZ2B, LMOD3,
UBXN2B, RP11-2H8.4, ARMC2, RUNX2, AC006033.22, FAM217B, FXYD5, DLX6, ARIH1, SMAP1, CTD-3214H19.4, RP5-1163L11.2, FBXL4, CAPG, AC013264.1, UBE2N, GIMAP6, STK17B, LRRC4C, CEP43, SLC61A1, DPF3, PAN3, HTR5BP, GTF2H5,
CATSPER1, RP11-396M11.1, LRRC8D, EMP3, MGAT4A, KDM4C, BCAS2P2, ASB8, ZNF597, MTHFD2P1, RP11-113I24.1, MYADML, KLLN, SLC5A2, SCAPER, AIMP1P2, RP11-295B17.6, RP11-16E23.4, INPP5B, ATF7IP, HSPA4, CARMIL1, MTND4P14, NCOA2, SLA,
DCAF1, RP11-538P18.1, PTPN4, CCR6, CYP24A1, AP000350.10, RP4-738P11.3, C1GALT1, BIN2P1, EFHC2, GPR174, RP11-277I20.3, TNFSF14, N4BP2, PDE6G, AC096949.1, TMEM216, BMAL1, KB-1396H2.2, YWHAZ, WFDC11, SCIN, PTPN7, EEF1A1P32, ZNF75D,
HTATSF1P1, SUCLG2P4, GPR68, CAGE1, ZC3H11B, KLRB1, TTC17, RP11-167N4.4, STK38, CDC42, CTD-2576D5.3, TUBGCP4, UBIAD1, RP11-95M15.2, FAM107A, ARHGAP9, YWHAEP7, SINHCAFP3, TBR1, GLIPR2, TNFRSF4, CRACR2A, RPL7P49, RP11-204C16.4, BTN3A2
